Organism: Sus scrofa
Source: miEAA, miRBase Seed family mature

microRNAs (1):
- ssc-miR-9803-5p

microRNA set: CAAGGUC
